Relations of Homo sapiens YPEL1 in MSigDB transcription factor motif sets, through Pathway Commons

YPEL1 has its expression controlled by FOXO4; LEF1; MYB; MYOD1; SMAD4; SP1; TCF3.